Organism: Rattus norvegicus
Source: Rat Genome Database disease ontology annotations
Evidence codes: ISO sequence orthology

Genes annotated directly (1):
- Elovl1 (ELOVL fatty acid elongase 1): ISO from OMIM; ISO from ClinVar PMID:25741868

Disease: ICHTHYOTIC KERATODERMA, SPASTICITY, HYPOMYELINATION, AND DYSMORPHIC FACIAL FEATURES
A disease characterized by epidermal hyperproliferation and increased keratinization, resulting in ichthyosis; hypomyelination of central white matter, causing spastic paraplegia and central nystagmus; and optic atrophy, resulting in reduction of peripheral vision and visual acuity.
Identifier: DOID:9006712
Synonyms: ELOVL1-RELATED CONDITION; Ichthyotic keratoderma, spasticity, hypomyelination, and dysmorphic facies; IKSHD
Parent terms: is a ichthyosis; is a Multiple Abnormalities
